Organism: Danio rerio
Source: Alliance of Genome Resources disease annotations
Evidence codes: IEA electronic annotation

Associated genes (4):
- ldb1a (LIM domain binding 1a): implicated via orthology, IEA based on Ldb1 (Mmu)
- ldb1b (LIM domain binding 1b): implicated via orthology, IEA based on Ldb1 (Mmu)
- lmx1bb (LIM homeobox transcription factor 1, beta b): implicated via orthology, IEA based on LMX1B (Hsa), Lmx1b (Mmu)
- lmx1ba (LIM homeobox transcription factor 1, beta a): implicated via orthology, IEA based on LMX1B (Hsa), Lmx1b (Mmu)

Disease: nail-patella syndrome
A syndrome characterized by nail dysplasia and absent or hypoplastic patellae that has material basis in heterozygous mutation in the LMX1B gene on chromosome 9q33.3.
Identifier: DOID:9467
Synonyms: Fong disease; hereditary onychoostedysplasia; Hereditary Onycho-Osteodysplasia; Hereditary Osteo-Onychodysplasia; iliac horn syndrome; NPS
Parent terms: is a autosomal dominant disease; is a syndrome; is a arthropathy; is a nail disease; is a Multiple Abnormalities
